GAD Gene-Disease Associations
Organism: Homo sapiens
Source: Harmonizome
Gene-disease associations curated from genetic association studies

increased fat oxidation and hyperinsulinemia: FABP2
  disease cluster belonging to disease group metabolic (Genetic Association Database)
asthma; atopy; juvenile arthritis: IL13
  disease cluster belonging to disease group immune (Genetic Association Database)
thyroid and neurological abnormalities: SLC16A2
  disease cluster belonging to disease group other (Genetic Association Database)
cardiomyopathy, idiopathic dilated: EDN1, EDNRA, EDNRB
  disease cluster belonging to disease group cardiovascular (Genetic Association Database)
colorectal neoplasms, hereditary nonpolyposis; microsatellite instability; rectal neoplasms: BRAF, KRAS, TP53
  disease cluster belonging to disease group cancer (Genetic Association Database)
adenocarcinoma; gastritis, atrophic; helicobacter infections; metaplasia; neovascularization, pathologic; stomach neoplasms: CXCL8
  disease cluster belonging to disease group cancer (Genetic Association Database)
adenocarcinoma; pancreatic neoplasms; pancreatitis: MTHFR, PRSS1
  disease cluster belonging to disease group cancer (Genetic Association Database)
goiter, nodular: HLA-C
proteinuria and cardiovascular disease: AGER
  disease cluster belonging to disease group cardiovascular (Genetic Association Database)
atrial fibrillation; heart diseases: SCN5A
  disease cluster belonging to disease group cardiovascular (Genetic Association Database)
il-12 production from monocyte: TLR2
  disease cluster belonging to disease group other (Genetic Association Database)
arteriosclerosis; scleroderma, systemic; systemic scleroderma: ACE
  disease cluster belonging to disease group cardiovascular (Genetic Association Database)
alcoholism; carcinoma, squamous cell; mouth neoplasms: ADH1B, ADH1C, MTHFR
  disease cluster belonging to disease group cancer (Genetic Association Database)
carcinoma, hepatocellular; hepatitis c, chronic; liver cirrhosis: IFNG, IL10
  disease cluster belonging to disease group cancer (Genetic Association Database)
straight hair: TCHH
  disease cluster belonging to disease group normalvariation (Genetic Association Database)
impaired fasting glycemia and type 2 diabetes: MTNR1B
  disease cluster belonging to disease group metabolic (Genetic Association Database)
mucositis; neoplasm, residual; precursor cell lymphoblastic leukemia-lymphoma; thrombocytopenia: CDA, DCK
  disease cluster belonging to disease group cancer (Genetic Association Database)
igf-i activity and lipid parameters: IGFBP3
  disease cluster belonging to disease group metabolic (Genetic Association Database)
insulin-like growth factor binding protein 5: NUBP2
  disease cluster belonging to disease group metabolic (Genetic Association Database)
non-smokers.: ALDH2
  disease cluster belonging to disease group other (Genetic Association Database)
ovarian failure, premature; pof - premature ovarian failure: AR, ESR1, ESR2, FOXL2, FSHR, SHBG
  disease cluster belonging to disease group reproduction (Genetic Association Database)
coronary disease; coronary heart disease; postoperative complications; recurrence: ACE
  disease cluster belonging to disease group cardiovascular (Genetic Association Database)
helicobacter infections; purpura, thrombocytopenic, idiopathic: IGHG1, IGKC, IL1B, IL1RN, LTA, TNF
  disease cluster belonging to disease group infection (Genetic Association Database)
cutaneous malignant melanoma: VEGFA
  disease cluster belonging to disease group cancer (Genetic Association Database)
brill-symmers disease; lymphoma, follicular; lymphoma, large b-cell, diffuse; lymphoma, large-cell, diffuse: IL10, LTA, TNF
  disease cluster belonging to disease group cancer (Genetic Association Database)
blast crisis; leukemia, megakaryoblastic, acute; leukemia, myelogenous, chronic, bcr-abl positive; primary myelofibrosis: MPL
  disease cluster belonging to disease group cancer (Genetic Association Database)
deficiency of coagulation factor v: F5
  disease cluster belonging to disease group other (Genetic Association Database)
risk factors and tumor characteristics: TP53
  disease cluster belonging to disease group cancer (Genetic Association Database)
parkinson's disease ; alzheimer's disease: NEDD9
  disease cluster belonging to disease group neurological (Genetic Association Database)
respiratory distress syndrome (rds): SFTPA1
  disease cluster belonging to disease group infection (Genetic Association Database)
